# HEXOCYCLIUM

Organism: Homo sapiens
Source: DGIdb

Targets (4):
- CHRM5 (cholinergic receptor muscarinic 5): inhibitor; GuideToPharmacology
- CHRM3 (cholinergic receptor muscarinic 3): inhibitor; GuideToPharmacology
- CHRM2 (cholinergic receptor muscarinic 2): inhibitor; GuideToPharmacology
- CHRM4 (cholinergic receptor muscarinic 4): inhibitor; GuideToPharmacology
